MGLL
Homo sapiens, miEAA, miRTarBase mature

microRNAs (25):
hsa-miR-1253 hsa-miR-142-3p hsa-miR-1913 hsa-miR-205-5p hsa-miR-30c-5p hsa-miR-3200-5p hsa-miR-324-3p hsa-miR-3908 hsa-miR-3942-5p hsa-miR-4251 hsa-miR-4329 hsa-miR-4703-5p hsa-miR-4733-5p hsa-miR-4766-3p hsa-miR-4786-3p hsa-miR-624-3p hsa-miR-6728-3p hsa-miR-6761-5p hsa-miR-6770-5p hsa-miR-6886-3p hsa-miR-7-5p hsa-miR-7151-5p hsa-miR-7855-5p hsa-miR-93-5p hsa-miR-938
